# HOXD1 (homeobox D1)

Organism: Homo sapiens
Source: ChEA3 tissue library, retina
Content: genes co-expressed with the factor in samples of this tissue

Co-expressed genes (300):
HOXD8 RP11-643A5.1 COX6CP1 RP11-487E1.2 NEURL3 DRC10 TUBB8B TPT1P13 RAB3D RP11-811I15.1 IL6 CT45A3 IGHV1OR15-3 AC009336.19 HOXD9 RP13-492C18.1 SLCO4A1 IRAK2 B4GALNT3 ERBB3 OR5H14 TRIM80P SFTPA1 SECTM1 CDC42P1
PAX8 ABTB2 RP11-1029F8.1 VN1R35P AC013444.1 FDPSP3 PAX2 NF1P2 RAB19 PLEK2 RP11-466H18.1 CDH16 WNT7B ERFE RBPMSLP RP11-429A20.2 HAVCR1 AREG HOXD11 HOXD10 LAMB3 CLDN1 CDCP1 CATSPERZ PDZK1IP1
RBM22P3 SHH TIMD4 RP11-864N7.2 CPSF1P1 GDF15 RP1-169P22.2 RP11-314A15.3 AKIRIN1P2 GAPDHP49 RP11-182I10.2 H2AB3 RARRES2P6 RP11-670E13.3 RP11-646D13.1 RP11-19N8.6 CTD-2396E7.7 HNF1B CXCL2 SFTPA2 CLDN4 TSPAN18 CASR RP11-592N21.1 CLIP2
BANF1P4 HELZ2 PISD ITGB3 ARHGEF34P APOA1 RP11-686G8.1 HSPE1P26 CXCL8 PRKAG2 DFFA AC013467.1 EREG IER3 CTD-2331H12.8 RP11-391L3.5 RP11-231N9.1 CCNJP2 PPP1R1AP1 TOP1MT OR2A7 RPL23AP2 HMGB2P1 HOXD4 RP11-613E4.5
NUGGC LAMC2 EIF3FP1 PRF1 TYMP RPS6KA1 NDUFA9P1 RP11-6F2.3 PTPRH CXCL1 PIP5KL1 RPS3P1 HORMAD1 KLRC2 ICAM1 SLC48A1 RP11-312P21.2 TNF CD40 CBS KLRC3 TNFSF18 RP11-234P3.2 RP11-403I13.10 LOC102724560
SFN DUXAP8 RP11-613C6.4 ENTPD2 RP13-492C18.2 IL17C IL18R1 MOCOS RP11-129B9.2 RELB AC013410.1 HIGD1AP6 ARHGEF16 NFKBIZ PSORS1C2 RP11-182I10.1 HIGD1AP16 PRSS22 LAT2 ARRB1 NDUFA3P1 ARHGEF5 RPL12P14 RP11-210K20.6 RP11-451F14.1
TCL1B ZFP64 AL356585.1 AL356585.2 RP11-191L9.5 GMPSP1 RP11-863N1.4 MARK3P3 BAIAP2L1 ZNF587P1 AKR1B1 FLNB RP11-332E4.1 RP11-164H5.1 MTMR12 NCOA3 RP11-467L13.5 OSMR DNAJB6 CTD-2372A4.1 CCL20 IGKV2OR2-2 RP11-662I13.1 BTF3P6 TRIML2
EIF5P2 BLACE TP73 SLC16A5 FAM209A RPS5P2 ADAT1 ITCH APOBEC1 RP11-322N21.2 LTB RAPGEF3 MYEOV ARHGEF35 GNL3L ADGRG6 DUXAP9 NFU1P2 GU182343.7 GALNS NBEAP3 AC083855.5 ATP6V0E1P1 TARS1 RP1-308E4.1
USP31 LL22NC03-88E1.17 HMGN1P28 RP1-168P16.3 CH507-9B2.1 NUAK2 POM121L12 SPINT2 RP11-758B24.1 FAM25A RP5-1173P7.1 AK2 BUD31P2 AL109923.1 MARS1 CLDN11 MRPL42P6 IGKV2D-36 PLAU PAQR7 RP11-333E13.2 KLF4 HMSD RBMX2P2 FGD6
SLC17A3 SUCNR1 C11orf91 ASLP1 FERMT1 GCNT7 DROSHA GRB7 HOXC9 AADACL2 RP11-556O9.3 RP11-55J15.2 AC002075.3 CRIP1 ADGRB1 ARF1P2 RP4-597J3.1 WDR70 ARHGAP8 ECE1 TM4SF19 GHSR YARS1 PM20D1 TINAGL1
SOD1P1 KIRREL1 RP11-87C12.2 RP11-343C2.10 AC104058.1 GPRC5D H2AZP4 PPIAL4E MOB3C RP1-72A23.1 AIMP1P2 PATL1 AC005105.2 RBM17P2 METTL27 RP11-431K24.2 TGFA ZFP69B SLC37A3 RP11-84A14.6 ULBP1 RP11-530N7.2 APOC3 RP11-314N13.10 A4GALT
ABCC3 YBX1P8 SLC4A11 EBI3 NFAT5 RP11-22B10.3 ARPC4-TTLL3 BOLL PABPC1L ERRFI1 RP11-201O14.2 APOBEC3D UGT2B7 AC003080.4 MTHFD1L RP1-145M24.1 AC012066.1 RP11-161H23.10 FDX1P1 TNFAIP2 COXFA4L3 RP11-1070A24.1 PPEF2 RP11-303G3.6 CDC25B
